Organism: Homo sapiens
Source: Harmonizome dataset GO Molecular Function Annotations 2015
Set type: molecular function

Genes (376):
RP2, OLA1, GBP6, RAB30, RHOA, GIMAP8, PDE6G, SUCLG2, EHD1, RAB9B, TUBB3, GLUD2, GUCY2F, RASL12, NRAS, TUBB6, DNM2, RAB41, GNA12, NOA1, RHOBTB2, TPX2, RNF112, SAR1A, GBP4,
SRL, GPN1, RAP2B, ARL9, ADSS1, MTG2, EHD2, RAB7B, SRPRA, CNGA3, RAC2, GNL1, TUBB8, RRAGC, NUDT2, RAB12, EEF1A2, GNA14, CNGB3, ARL2, RAB36, RAB37, RAB3D, NPR2, SUCLG1,
RAB4A, NMUR2, HHAT, RAB6C, RAB27A, RNGTT, ATL3, MTIF2, ARL11, LRRK2, EFL1, RAB20, RIT1, TMEM250, ARL5C, RAB23, RND3, GNA15, GNAZ, GPN2, NKIRAS2, RND2, RAB28, AK3, RAB14,
NUGGC, RHOQ, RASL10B, RAB3C, EIF5B, RRAS2, RHOT1, TGM2, PDE1A, RAB24, CPLANE2, GPN3, RAB10, GUCY2D, GUCY2C, DRG2, RAB6B, RAB32, OPA1, RAB33A, RHOB, RHOV, ARL4C, RAB33B, SEPTIN9,
STING1, CDC42, RASL11A, SEPTIN2, RASL10A, RHOH, RHOBTB1, MX2, INSR, ARL8B, RND1, RAB5A, IFT22, CNGB1, GTPBP3, NOLC1, RAB19, ACSM1, DIRAS2, GBP7, RAB18, RHOC, RAB9A, GSPT1, RRAGA,
SRPRB, GTPBP4, RHOG, IRGQ, GNAI3, TUBB4A, RAB1A, TUBB2A, GIMAP6, GBP1, PRPS2, GUCY1A2, SEPTIN8, EEF1A1, AGAP3, ARL4A, RAB26, RRAD, RHEB, SEPTIN4, GTPBP8, DRG1, PDE2A, CNGA1, RRAGD,
THG1L, NIF3L1, RASL11B, RAB29, ARHGAP35, GBP3, CIITA, CNGA2, GTPBP1, MFN2, RTKN, ARL14, RAB6A, RAB4B, ARHGAP5, RAB5C, ARL10, GBP5, SEPTIN14, GIMAP4, EIF2B1, RALB, RAB11A, ARF4, RAC1,
SEPTIN5, KRAS, ERAS, GNA13, RAB34, TUBD1, RAPGEF2, MTG1, RRAGB, RAB2A, NUDT16, SEPTIN3, RAB35, ARF1, RAB42, RAP2C, DIRAS1, ATL2, HRAS, TUBA1C, FPGT, ARL1, GEM, GCH1, URGCP,
DNM1, RAB27B, RHOJ, NME1, TUBB2B, ARF5, ACSM5, RHOF, PCK2, PCK1, GTPBP10, TUBA3E, MX1, TUFM, RHOD, RAB40AL, RANBP17, DNM1L, ARFRP1, ERCC3, FKBP4, ARL8A, MRAS, PDE6C, LANCL2,
RAB1B, GNAQ, TUBB, EEF2, RASD1, RAN, SEPTIN12, GNA11, DNM3, GNL2, EIF5, ARL6, IFT27, RAB8B, NIN, SPAG1, NPR1, HBS1L, RHOT2, GNAO1, ARF6, ARL3, RAB39A, GFM1, GIMAP5,
RERGL, LSG1, RIT2, TUBA4A, RAB31, SRP54, GIMAP7, GLUD1, GNAT3, RAB39B, SAR1B, AGAP2, RHOBTB3, SEPTIN11, ATL1, RAP2A, TUBAL3, EHD4, SEPHS1, SEPTIN7, RAB17, RABL3, EIF2B2, GNL3L, ARL5A,
GIMAP1, RAP1A, GTPBP2, RAB3A, RERG, RRAS, GBP2, GUF1, TUBA1A, ARL15, DIRAS3, HSP90AB1, EHD3, GNAT2, EFTUD2, SEPTIN1, RAB13, ARL13B, PDE11A, RAB40C, RABL6, ACSM6, GUCY1B1, GNAI2, GTPBP6,
RAB3B, RASD2, PRKG2, SAMHD1, RAB22A, MIEF1, ERAL1, GNL3, TUBA1B, ARL4D, EIF2S3, MFN1, GNAT1, RAC3, RALA, GNAL, RHEBL1, SEPTIN10, REM2, ARL13A, GSPT2, IRGC, RAB38, ARF3, CGAS,
TUBG1, SCG5, GIMAP2, RABL2B, RAB40A, LRRK1, REM1, PDE10A, RAB11B, TUBB1, MMAA, RAB40B, ARL5B, IRGM, ARFIP2, RAB21, GNAS, RHOU, AGAP1, TRIM23, RAB2B, DNAJC27, RAB8A, CNGA4, TUBG2,
PRKG1, PDE6H, ANXA6, GUCY1A1, NKIRAS1, EEFSEC, GMPPB, ADSS2, RAB25, MOCS1, RAB15, RABL2A, PDE5A, TUBB4B, RAB5B, RAB7A, GFM2, GNAI1, SEPTIN6, RAB43, TUBE1, ARHGEF5, GIMD1, RASEF, ARL16,
RAP1B

Set: guanyl nucleotide binding
Interacting selectively and non-covalently with guanyl nucleotides, any compound consisting of guanosine esterified with (ortho)phosphate. (Gene Ontology, GO_0019001)
Link: http://amigo.geneontology.org/amigo/term/GO:0019001
